nickel cation transmembrane transporter activity (GO:0015099)
Homo sapiens, miEAA, GO Annotations indirect mature

microRNAs (100):
- hsa-let-7a-5p
- hsa-let-7b-5p
- hsa-let-7c-5p
- hsa-let-7d-5p
- hsa-let-7e-5p
- hsa-let-7f-5p
- hsa-let-7g-5p
- hsa-let-7i-5p
- hsa-miR-101-3p
- hsa-miR-10a-5p
- hsa-miR-10b-5p
- hsa-miR-122-5p
- hsa-miR-1273h-5p
- hsa-miR-1285-3p
- hsa-miR-149-3p
- hsa-miR-1537-3p
- hsa-miR-155-5p
- hsa-miR-16-5p
- hsa-miR-1827
- hsa-miR-196a-3p
- hsa-miR-200c-5p
- hsa-miR-203b-3p
- hsa-miR-218-5p
- hsa-miR-24-3p
- hsa-miR-30b-3p
- hsa-miR-30c-1-3p
- hsa-miR-30c-2-3p
- hsa-miR-3122
- hsa-miR-3187-5p
- hsa-miR-3190-5p
- hsa-miR-339-5p
- hsa-miR-3614-5p
- hsa-miR-3667-5p
- hsa-miR-3689a-3p
- hsa-miR-3689b-3p
- hsa-miR-3689c
- hsa-miR-374b-5p
- hsa-miR-383-5p
- hsa-miR-3913-5p
- hsa-miR-3926
- hsa-miR-3927-3p
- hsa-miR-3929
- hsa-miR-423-3p
- hsa-miR-4421
- hsa-miR-4451
- hsa-miR-4458
- hsa-miR-4478
- hsa-miR-4500
- hsa-miR-450a-1-3p
- hsa-miR-451b
- hsa-miR-4649-3p
- hsa-miR-4655-5p
- hsa-miR-4696
- hsa-miR-4725-5p
- hsa-miR-4728-5p
- hsa-miR-4736
- hsa-miR-4793-3p
- hsa-miR-484
- hsa-miR-485-5p
- hsa-miR-508-5p
- hsa-miR-5189-5p
- hsa-miR-548c-3p
- hsa-miR-548s
- hsa-miR-550a-3p
- hsa-miR-5694
- hsa-miR-5699-3p
- hsa-miR-582-5p
- hsa-miR-612
- hsa-miR-6500-3p
- hsa-miR-6501-3p
- hsa-miR-6512-3p
- hsa-miR-6513-5p
- hsa-miR-655-5p
- hsa-miR-661
- hsa-miR-665
- hsa-miR-6720-5p
- hsa-miR-6771-3p
- hsa-miR-6777-5p
- hsa-miR-6779-5p
- hsa-miR-6780a-5p
- hsa-miR-6785-5p
- hsa-miR-6788-5p
- hsa-miR-6799-5p
- hsa-miR-6808-5p
- hsa-miR-6825-5p
- hsa-miR-6831-5p
- hsa-miR-6849-3p
- hsa-miR-6860
- hsa-miR-6883-5p
- hsa-miR-6884-5p
- hsa-miR-6889-5p
- hsa-miR-6893-5p
- hsa-miR-7106-5p
- hsa-miR-7160-5p
- hsa-miR-766-3p
- hsa-miR-7703
- hsa-miR-887-5p
- hsa-miR-939-3p
- hsa-miR-940
- hsa-miR-98-5p
